alpha-Linolenic Acid
Homo sapiens, Harmonizome dataset CTD Gene-Chemical Interactions

A linolenic acid with cis-double bonds at positions 9, 12 and 15. Shown to have an antithrombotic effect. (Chemical Entities of Biological Interest Ontology, CHEBI_27432)

Link: http://ctdbase.org/detail.go?type=chem&acc=D017962
Set type: chemical
Association: gene-chemical associations by manual literature curation
Measurement: association by literature curation

Genes (15):
- GCLC (glutamate-cysteine ligase catalytic subunit)
- IL1B (interleukin 1 beta)
- PLIN2 (perilipin 2)
- CYP2E1 (cytochrome P450 family 2 subfamily E member 1)
- CYP1A2 (cytochrome P450 family 1 subfamily A member 2)
- PPARA (peroxisome proliferator activated receptor alpha)
- CYP3A4 (cytochrome P450 family 3 subfamily A member 4)
- TRPV1 (transient receptor potential cation channel subfamily V member 1)
- CYP2C9 (cytochrome P450 family 2 subfamily C member 9)
- NR1H4 (nuclear receptor subfamily 1 group H member 4)
- PPARG (peroxisome proliferator activated receptor gamma)
- NR1H2 (nuclear receptor subfamily 1 group H member 2)
- CYP2C19 (cytochrome P450 family 2 subfamily C member 19)
- IL4 (interleukin 4)
- RXRA (retinoid X receptor alpha)
